Organism: Danio rerio
Source: Alliance of Genome Resources disease annotations
Evidence codes: IEA electronic annotation

Associated genes (1):
- six5 (SIX homeobox 5): implicated via orthology, IEA based on SIX5 (Hsa)

Disease: branchiootorenal syndrome 2
A branchiootorenal syndrome that has material basis in heterozygous mutation in the SIX5 gene on chromosome 19q13.32.
Identifier: DOID:0111424
Synonyms: BOR2
Parent terms: is a branchiootorenal syndrome
